ctnnb1
Homo sapiens, Harmonizome dataset GeneRIF Biological Term Annotations

catenin (cadherin-associated protein), beta 1, 88kDa. The protein encoded by this gene is part of a complex of proteins that constitute adherens junctions (AJs). AJs are necessary for the creation and maintenance of epithelial cell layers by regulating cell growth and adhesion between cells. The encoded protein also anchors the actin cytoskeleton and may be responsible for transmitting the contact inhibition signal that causes cells to stop dividing once the epithelial sheet is complete. Finally, this protein binds to the product of the APC gene, which is mutated in adenomatous polyposis of the colon. Mutations in this gene are a cause of colorectal cancer (CRC), pilomatrixoma (PTR), medulloblastoma (MDB), and ovarian cancer. Three transcript variants encoding the same protein have been found for this gene.[provided by RefSeq, Oct 2009] (NCBI Entrez Gene Database, 1499)

Set type: biological term
Association: gene-biological term associations from literature-supported statements describing functions of genes
Measurement: association by literature curation

Genes (50):
- AKT1 (AKT serine/threonine kinase 1)
- AMACR (alpha-methylacyl-CoA racemase)
- AMER1 (APC membrane recruitment protein 1)
- APC (APC regulator of Wnt signaling pathway)
- AXIN1 (axin 1)
- BCL6 (BCL6 transcription repressor)
- BRAF (B-Raf proto-oncogene, serine/threonine kinase)
- BTRC (beta-transducin repeat containing E3 ubiquitin protein ligase)
- CASP4 (caspase 4)
- CDH1 (cadherin 1)
- CTNNB1 (catenin beta 1)
- CTNNBIP1 (catenin beta interacting protein 1)
- EGFR (epidermal growth factor receptor)
- FGF19 (fibroblast growth factor 19)
- FGFR2 (fibroblast growth factor receptor 2)
- GLI1 (GLI family zinc finger 1)
- GPC3 (glypican 3)
- GSK3B (glycogen synthase kinase 3 beta)
- HESX1 (HESX homeobox 1)
- HNF1A (HNF1 homeobox A)
- HRAS (HRas proto-oncogene, GTPase)
- IGF2 (insulin like growth factor 2)
- IL6ST (interleukin 6 cytokine family signal transducer)
- KHSRP (KH-type splicing regulatory protein)
- KRAS (KRas proto-oncogene, GTPase)
- MIR150 (microRNA 150)
- MIR200A (microRNA 200a)
- MIR214 (microRNA 214)
- MLH1 (mutL homolog 1)
- NOTCH1 (notch receptor 1)
- NOTCH2 (notch receptor 2)
- NR2F2 (nuclear receptor subfamily 2 group F member 2)
- NRAS (NRAS proto-oncogene, GTPase)
- PDCD4 (programmed cell death 4)
- PIK3CA (phosphatidylinositol-4,5-bisphosphate 3-kinase catalytic subunit alpha)
- POU1F1 (POU class 1 homeobox 1)
- PROP1 (PROP paired-like homeobox 1)
- PTEN (phosphatase and tensin homolog)
- RET (ret proto-oncogene)
- SFRP1 (secreted frizzled related protein 1)
- SLCO1B3 (solute carrier organic anion transporter family member 1B3)
- TERT (telomerase reverse transcriptase)
- TP53 (tumor protein p53)
- WNT1 (Wnt family member 1)
- WNT2B (Wnt family member 2B)
- WNT3A (Wnt family member 3A)
- WNT9B (Wnt family member 9B)
- WT1 (WT1 transcription factor)
- ZEB2 (zinc finger E-box binding homeobox 2)
- ZNF24 (zinc finger protein 24)
